# WP_BDNF_TRKB_SIGNALING

Organism: Homo sapiens
Source: MSigDB 2026.2.Hs, WikiPathways

BDNF TrkB signaling

Members (33):
RPS6KB1, CREB1, NTRK2, GRIN1, TSC1, TSC2, NRAS, BDNF, AKT1, SOS1, BRAF, ARC, GAB1, EEF2K, MAPK1, RPS6KA1, ADCY1, EIF4EBP1, MTOR, RHEB, GRB2, HRAS, TRPC6, GAB2, DLG4,
KRAS, MKNK1, SHC1, PLCG1, TRPC3, PIK3CG, MAP2K1, HOMER1

Exact source: WP3676
